# Gonadal Dysgenesis, 45,X

Organism: Homo sapiens
Source: DisGeNET, all sources
Class: Disease or Syndrome

Score 0.3 or more (5):
GH1, CAT, NOS2, SOD1, SOD2

Score below 0.1, mostly text-mined (18):
HTC2, SRY, RPS2, RPS4X, AR, DMD, GAPDH, GCG, GDF9, SHOX, TPO, KDM6A, XIST, ZFY, SMC1A, SMC3, BCL2L11, NIPBL

UMLS: C0242526
